# Vertebral hypoplasia

Organism: Homo sapiens
Source: Human Phenotype Ontology gene annotations

Small, underdeveloped vertebral bodies.

Genes with this phenotype in their diseases (9):
- ARSL (arylsulfatase L): Brachytelephalangic chondrodysplasia punctata (ORPHA:79345, occasional)
- COL2A1 (collagen type II alpha 1 chain): Spondylometaphyseal dysplasia, 'corner fracture' type (ORPHA:93315, occasional)
- DDRGK1 (DDRGK domain containing 1): spondyloepimetaphyseal dysplasia, Shohat type (OMIM:602557)
- FLNB (filamin B): Atelosteogenesis type III (ORPHA:56305, frequent); atelosteogenesis type I (OMIM:108720, 1/1)
- FN1 (fibronectin 1): Spondylometaphyseal dysplasia, 'corner fracture' type (ORPHA:93315, occasional)
- NSDHL (NAD(P) dependent 3-beta-hydroxysteroid dehydrogenase NSDHL): CHILD syndrome (OMIM:308050, occasional)
- SF3B2 (splicing factor 3b subunit 2): craniofacial microsomia 1 (OMIM:164210)
- SIX6 (SIX homeobox 6): anophthalmia/microphthalmia-esophageal atresia syndrome (OMIM:206900)
- SOX2 (SRY-box transcription factor 2): anophthalmia/microphthalmia-esophageal atresia syndrome (OMIM:206900)

Further genes annotated to more specific terms (27):
- SLC35D1 (solute carrier family 35 member D1)
- SOX9 (SRY-box transcription factor 9)
- POGZ (pogo transposable element derived with ZNF domain)
- RPS19 (ribosomal protein S19)
- RINT1 (RAD50 interactor 1)
- TNFRSF11A (TNF receptor superfamily member 11a)
- INPPL1 (inositol polyphosphate phosphatase like 1)
- POLR3A (RNA polymerase III subunit A)
- EBP (EBP cholestenol delta-isomerase)
- VANGL1 (VANGL planar cell polarity protein 1)
- COL11A1 (collagen type XI alpha 1 chain)
- NOTCH2 (notch receptor 2)
- CLCN3 (Cl-/H+ antiporter 3)
- SUMF1 (sulfatase modifying factor 1)
- PRKAR1A (protein kinase cAMP-dependent type I regulatory subunit alpha)
- SLC29A3 (solute carrier family 29 member 3)
- LBR (lamin B receptor)
- GLB1 (galactosidase beta 1)
- SLC26A2 (solute carrier family 26 member 2)
- SLC35B2 (solute carrier family 35 member B2)
- TRPV4 (transient receptor potential cation channel subfamily V member 4)
- KIAA0586 (KIAA0586)
- CSPP1 (centrosome and spindle pole associated protein 1)
- TCIRG1 (T cell immune regulator 1, ATPase H+ transporting V0 subunit a3)
- FUZ (fuzzy planar cell polarity protein)
- ACVR1 (activin A receptor type 1)
- GNS (glucosamine (N-acetyl)-6-sulfatase)

Identifier: HP:0008417
Synonyms: Underdeveloped vertebrae
Parent terms: is a Aplasia/Hypoplasia of the vertebrae
Child terms with annotated genes: Hypoplastic 5th lumbar vertebrae (1); Hypoplastic cervical vertebrae (8); Hypoplastic coccygeal vertebrae (2); Posterior vertebral hypoplasia (1); Central vertebral hypoplasia (1); Hypoplastic sacral vertebrae (1); Hypoplastic vertebral bodies (17)
